GO term: glyceryl-ether monooxygenase activity
Species: Rattus norvegicus
Database: Gene Ontology annotations
Description: Catalysis of the reaction: 1-alkyl-sn-glycerol + O2 + (tetrahydrobiopterin/tetrahydropteridine) = 1-hydroxyalkyl-sn-glycerol + H2O + (dihydrobiopterin/dihydropteridine).
Identifier: GO:0050479
Parent terms: is a oxidoreductase activity, acting on paired donors, with incorporation or reduction of molecular oxygen, reduced pteridine as one donor, and incorporation of one atom of oxygen
Aspect: molecular function
Evidence codes: IBA biological aspect of ancestor; IEA electronic annotation; ISO sequence orthology; ISS sequence or structural similarity

Genes annotated directly (1):
- Agmo (alkylglycerol monooxygenase): enables, IEA; ISS; IBA; ISO
